Organism: Arabidopsis thaliana
Source: Gene Ontology annotations
Aspect: molecular function
Evidence codes: IBA biological aspect of ancestor; IDA direct assay; IEA electronic annotation

Genes annotated directly (1):
- MAP18 (microtubule-associated protein 18): enables, IDA PMID:20061304

Genes annotated directly: enables, IEA; IBA (14):
AT1G03050 AT1G05020 AT1G14686 AT1G14910 AT1G25240 AT1G33340 AT1G68110 AT2G01600 AT2G25430 AT4G02650 AT4G25940 AT4G32285 AT5G35200 AT5G57200

Genes annotated directly: enables, IBA (4):
AT2G01920, AT4G40080, AT5G10410, AT5G65370

GO term: 1-phosphatidylinositol binding
Binding to a phosphatidylinositol, a glycophospholipid with its sn-glycerol 3-phosphate residue is esterified to the 1-hydroxyl group of 1D-myo-inositol.
Identifier: GO:0005545
Parent terms: is a phospholipid binding
